HOXA4 (homeobox A4)
Homo sapiens, ChEA3 tissue library, endocrine glands

Content: genes co-expressed with the factor in samples of this tissue

Co-expressed genes (300):
PDCL3P3, RPL21P107, RP11-288G3.4, RP11-438P9.2, RPL12P12, RPL7P48, CENPCP1, RPL21P127, RP11-312J18.3, CTD-2651B20.2, PGK2, RPL7P27, HMGB1P11, EEF1A1P26, CTA-313A17.3, FUOM, RP11-83J16.3, LSM3P2, RPS3AP22, HSPE1P4, RP11-417L14.1, RP4-756H11.5, RP11-301G21.1, HNRNPA1P30, RPL21P120,
PDCL3, ANP32AP1, NACAP8, CTD-3066C23.1, HNRNPA3P8, RPL36AP21, RPS7P6, PPT2-EGFL8, CACYBPP2, RP11-179H18.5, TMA16P1, TOX4P1, CTAGE16P, GNG13, RP11-152C15.1, PABPC1P8, AC005522.6, DYNLL1P3, RP5-1174J21.2, RWDD4P1, RP11-754I20.3, RP11-252I14.1, RPL34P26, UBE2T, AC097711.1,
CTC-458A3.1, VWC2, TRIM60, RP11-395L14.17, RP11-466F5.9, RPS12P23, ASNSD1, CHCHD2P6, NUFIP1P1, VDAC1P2, XXBAC-BPG34I8.3, CENPW, RP11-421N8.1, RP11-488L18.1, RP11-317N8.4, RPSAP27, NACAP5, EIF4A1P4, MTCYBP7, CCT5P2, AC005752.10, RP5-882O7.4, RPL21P50, RPL12P19, ZNF415,
RP11-166N6.3, AC013404.1, HCRTR2, RPL9P28, SPIN2A, RPS3AP4, RPL5P20, RP3-340B19.2, AC093142.2, HNRNPA1P64, EIF4A2P1, RP11-713C19.2, AC007899.3, RP11-366L18.1, RPL7P59, RP11-54D18.2, EPCIP, RPL7AP15, RP11-488C13.1, CIB4, RPS10P20, RP11-597K23.1, CTA-246H3.11, PHB1P8, RP11-757H14.2,
RP11-731J8.1, NCAPGP2, NANOGP8, TMSB15A, TOMM20L, RP1-190J20.2, GAPDHP27, CTD-3131K8.1, AC002069.5, RP11-43D4.2, HNRNPKP3, SNRPEP3, RPL21P2, TMEM14A, RHOXF1P3, BTF3P5, HMGB2P1, ADIPOR1P2, RPL22P22, DYNLL1P2, NAT1, RP11-445P17.5, LMO2, RP1-49C23.1, RPL5P26,
CPO, GAPDHP69, RPS26P8, KIR2DP1, ACTBP9, RP4-761I2.5, PIGFP1, ALG1L10P, MMP21, KB-1247B1.1, OR52A4P, RP11-778J16.2, OR4K3, PRTFDC1, CALM2, SNRPEP5, TM4SF20, PPIAP7, RPL21P112, DYNLT2B, ALG1L11P, OR4A49P, RPL6P9, RP11-734E19.1, RP4-545C24.5,
RPL21P116, VDAC3P1, RP11-38G5.3, RPL7AP57, HNRNPA1P21, PPIAP10, RP11-129H15.1, KRT18P61, RP11-402L1.12, BTF3P4, RP1-273G13.2, RP11-489C13.1, RP11-23B7.4, RPS27P26, RP11-219I21.1, RP11-182N22.7, SLC9B1P3, AC105402.3, RPL23AP89, RP11-719L21.1, RPL37P25, RPA2P3, MTND2P8, RP1-6P5.2, AC009963.6,
GCSHP4, RPL31P35, RPL30P5, RP11-397E7.1, SKIC8, RP3-455H14.1, PDCL3P1, RP11-54D18.4, C1DP5, PSPHP1, RP11-93L14.1, RP11-489M13.1, RPL7AP60, TMEM26, RP11-401E9.3, AC004066.2, RBISP2, CTC-463N11.1, RP11-363I22.3, PIMREG, RPS20P21, PKP4P1, HNRNPDP1, ATP5MFP3, ZNF807P,
DPAGT1, RP11-744D14.1, EIF4A2P3, ATP6V0E1P2, MTCO2P22, RPS26P52, SMIM18, RPL31P3, CTB-2L9.1, TBC1D3JP, TIMCCP1, KIF4B, DNAJA1P2, PTTG3P, AC005795.1, CROCCP1, HMGN2P35, PARP2, RP11-697H10.1, TEX56P, RP11-545M17.3, HNRNPA1P63, RPL23AP55, ZNF582, RP11-611O2.2,
TROAP, AC007618.3, LDHAP5, RPL7L1P8, LGALS4, AC010894.4, RP3-445O10.1, CKS1B, AC006116.13, RP11-465N4.2, RP11-810D13.1, OIP5, HSPA8P9, S100Z, NLRP9, PTPRVP, OR7E125P, BRME1, PDCL3P5, HNRNPA1L3, RPSAP39, RPL23AP75, AC017079.4, HMGB1P16, RP13-88F20.1,
GMPSP1, RPL23AP47, RPL21P44, GSTA11P, VPS26AP1, SSBP1, RP3-382I10.7, RP4-566D2.1, RNF216P1, RPL21P65, RP11-3K24.2, TAF1L, ATP5PBP3, CYP4A11, ATP5PDP2, RPL4P3, CTB-33G10.1, RPL27AP5, AC027612.3, RPL23AP64, KLF3P1, ARPC3P5, HSD17B7P2, TPT1P6, AASDHPPT,
TMPRSS11A, RP11-777B9.1, DNAJC19P9, RP11-553P9.1, RPL21P3, ADAM1A, HMGN2P20, SRP9, HSPA8P18, RPL27AP, NPM1P41, IGSF21, PIGF, RP13-228J13.5, UBE2C, AC073072.7, SNRPFP1, NDUFB5P1, SAP18, RP5-1052I5.2, GSTA4, MTND2P5, HMGB1P3, RP11-113A11.1, CCDC39
